regulation of muscle filament sliding
Homo sapiens, Gene Ontology annotations

Any process that modulates the frequency, rate or extent of muscle filament sliding.

Identifier: GO:0032971
Parent terms: is a regulation of muscle contraction; is a regulation of intracellular transport; is a regulation of actin filament-based movement
Regulates: regulates muscle filament sliding
Child terms with annotated genes: regulation of muscle filament sliding speed (1)
Aspect: biological process
Evidence codes: IDA direct assay; ISS sequence or structural similarity

Genes annotated directly (2):
- MYBPC3 (myosin binding protein C3): involved in, ISS
- MYLK2 (myosin light chain kinase 2): involved in, IDA PMID:16448786

Further genes annotated to more specific terms (1):
TNNC1
